Organism: Homo sapiens
Source: Harmonizome dataset GO Biological Process Annotations 2025
Set type: biological process
Association: gene-biological process associations from curated gene annotations
Measurement: association by literature curation

Genes (15):
ARL6IP1, SEC61A1, SEC62, SEC63, SIL1, SRP14, SRP19, SRP54, SRP68, SRP72, SRP9, SRPRA, SSR1, SSR2, TRAM1

Set: cotranslational protein targeting to membrane
The targeting of proteins to a membrane that occurs during translation. The transport of most secretory proteins, particularly those with more than 100 amino acids, into the endoplasmic reticulum lumen occurs in this manner, as does the import of some proteins into mitochondria. (Gene Ontology, GO_0006613)
Link: http://amigo.geneontology.org/amigo/term/GO:0006613
